thyroxine 5'-deiodinase activity
Bos taurus, Gene Ontology annotations

Catalysis of the reaction: 3,3',5-triiodo-L-thyronine + iodide + acceptor + H+ = L-thyroxine + acceptor-H2.

Identifier: GO:0004800
Synonyms: outer ring-deiodinating pathway; thyroxine 5' deiodinase activity
Parent terms: is a oxidoreductase activity, acting on X-H and Y-H to form an X-Y bond
Aspect: molecular function
Evidence codes: IBA biological aspect of ancestor; IEA electronic annotation; ISS sequence or structural similarity

Genes annotated directly (3):
- DIO2 (iodothyronine deiodinase 2): enables, IEA; ISS; IBA
- DIO1 (iodothyronine deiodinase 1): enables, IEA
- DIO3 (iodothyronine deiodinase 3): enables, IEA; IBA
